# regulation of proteasomal ubiquitin-dependent protein catabolic process (GO:0032434)

Organism: Danio rerio
Source: FishEnrichr library GO Biological Process 2018
Set type: genes annotated to a Gene Ontology biological process

Genes (36):
rnf144b rnf19b trib2 sirt2 n4bp1 commd1 si:ch211-284e13 trib1 klhl40b rnf144aa rnf217 si:ch211-278j3 wu:fj30f06 bag6l si:ch1073-440b2 rnf19a clu rnf121 hsp90ab1 arih2 LOC794117 ubxn1 lonrf1 stub1 arih1l
rnf14 trib3 ankib1b arih1 LOC100333926 prkn ankib1a rnf144ab si:ch211-212k18 klhl40a LOC558876
